Disease: Gitelman syndrome
Species: Danio rerio
Database: Alliance of Genome Resources disease annotations
Description: A renal tubular transport disease that is has material basis in mutations in genes that produce proteins involved in the kidneys' reabsorption of salt (sodium chloride or NaCl) from urine back into the bloodstream, thus impairing the kidneys' ability to reabsorb salt, leading to the loss of excess salt in the urine (salt wasting).
Identifier: DOID:0050450
Synonyms: familial hypokalemia hypomagnesemia; Gitelman's syndrome; GTLMNS; potassium and magnesium depletion; primary renotubular, hypokalemia-hypomagnesemia with hypocalciuria; SLC12A3-related condition
Parent terms: is a autosomal recessive disease; is a syndrome; is a renal tubular transport disease
Evidence codes: IEA electronic annotation

Associated genes (5):
- clcnk (chloride voltage-gated channel K): implicated via orthology, IEA based on CLCNKB (Hsa)
- slc12a3 (solute carrier family 12 member 3): implicated via orthology, IEA based on SLC12A3 (Hsa)
- stk39 (serine threonine kinase 39): implicated via orthology, IEA based on Stk39 (Mmu)
- wnk4a (WNK lysine deficient protein kinase 4a): implicated via orthology, IEA based on Wnk4 (Mmu)
- wnk4b (WNK lysine deficient protein kinase 4b): implicated via orthology, IEA based on Wnk4 (Mmu)
